# regulation of neurotransmitter secretion

Organism: Homo sapiens
Source: miEAA, miRPathDB GO Biological process mature

microRNAs (2):
hsa-miR-27a-3p, hsa-miR-7159-5p
